ovarian cumulus expansion
Mus musculus, Gene Ontology annotations

Increase in size of the cumulus surrounding the oocyte including change in morphology due to proliferation and dispersion of cumulus cells.

Identifier: GO:0001550
Parent terms: is a ovulation cycle process; is a developmental growth; part of antral ovarian follicle growth; part of fused antrum stage
Aspect: biological process
Evidence codes: IDA direct assay; IEA electronic annotation; IMP mutant phenotype; ISO sequence orthology; ISS sequence or structural similarity

Genes annotated directly (4):
- Bmpr1b (bone morphogenetic protein receptor, type 1B): involved in, IMP PMID:11416163
- Ereg (epiregulin): involved in, ISS; ISO; IEA
- Tnfaip6 (tumor necrosis factor alpha induced protein 6): involved in, IMP PMID:26468290
- Ptx3 (pentraxin related gene): acts upstream of or within, IDA (occurs in cumulus oophorus) PMID:17675295; IMP PMID:17675295
